microRNA set: PSMB7
Species: Homo sapiens
Database: miEAA, NPInter mature

microRNAs (36):
- hsa-miR-659-3p
- hsa-miR-449b-3p
- hsa-miR-135a-5p
- hsa-miR-409-3p
- hsa-miR-1202
- hsa-miR-578
- hsa-miR-29b-1-5p
- hsa-miR-1178-3p
- hsa-miR-129-2-3p
- hsa-miR-635
- hsa-miR-1298-5p
- hsa-miR-200c-3p
- hsa-miR-4257
- hsa-miR-377-3p
- hsa-miR-25-3p
- hsa-miR-892a
- hsa-miR-3147
- hsa-miR-1203
- hsa-miR-219a-1-3p
- hsa-miR-1228-3p
- hsa-miR-1248
- hsa-miR-615-3p
- hsa-miR-4267
- hsa-miR-4307
- hsa-miR-550a-3p
- hsa-miR-212-5p
- hsa-miR-431-3p
- hsa-miR-432-3p
- hsa-miR-135b-3p
- hsa-miR-329-3p
- hsa-miR-181a-2-3p
- hsa-miR-2861
- hsa-miR-4253
- hsa-miR-4322
- hsa-miR-29b-2-5p
- hsa-miR-571
